Organism: Caenorhabditis elegans
Source: WormEnrichr library GO Biological Process AutoRIF Predicted zscore
Set type: genes predicted for the term from their co-expression with genes already linked to it

Genes (200):
aakg-5, acl-9, adm-4, air-1, akt-1, aos-1, ari-2, B0035.3, bath-15, bath-2, bath-41, bath-42, C01B10.9, C01G5.5, C04B4.2, C05C10.5, C06H2.7, C37C3.9, C47E12.2, C48B4.9, C55A6.1, C55B6.1, C56A3.4, ccm-3, cdk-1,
cfp-1, cgt-3, clec-87, clec-88, cpna-3, ctnb-1, cutc-1, cyb-2.1, cyb-2.2, cyy-1, D1007.8, D1014.4, D2024.5, dhfr-1, dhhc-3, dhs-1, dnj-5, drp-1, dsbn-1, dut-1, dvc-1, DY3.8, edc-3, EEED8.3, eif-2A,
ekl-5, ensa-1, F08F3.6, F13H10.3, F14D7.2, F14H3.4, F14H3.5, F14H3.6, F18A1.7, F25H9.2, F26A1.1, F26G5.1, F30A10.3, F31B9.3, F40F8.1, F40G12.11, F41G3.6, F42A10.5, F44E2.10, F48A11.4, F56F11.4, F58B3.6, fath-1, fbxa-170, fbxa-206,
fbxa-215, fem-2, fem-3, flp-1, fsn-1, gdi-1, glc-3, gld-3, gna-2, gras-1, gtf-2E1, gtf-2H2C, gtf-2H3, H10D18.1, hil-4, hil-5, hrdl-1, imp-1, imp-3, irk-3, K01G12.3, K03B4.2, K07A1.17, K07F5.12, K07H8.2,
lag-1, let-92, lid-1, lmd-3, M01E5.3, M01E5.4, M106.3, M110.3, mec-15, meg-1, mei-1, mel-26, mex-6, mob-4, mstr-1, nhr-138, nhr-20, nhr-71, npp-18, npp-22, npp-23, npr-17, npr-42, nstp-10, ooc-3,
ostb-1, otub-1, patr-1, pbs-2, pbs-4, pbs-7, pdr-1, pdtf-1, pie-1, pigc-1, pigv-1, pos-1, pqn-51, prel-1, prps-1, puf-6, rad-23, rad-8, ran-1, ran-3, ran-4, rpn-7, rpt-1, rpt-2, rpt-5,
samp-1, sel-10, sir-2.4, slfl-3, sms-1, spn-4, sqv-7, srdf-3, sun-1, T04A8.8, T05H10.8, T09B9.1, T12G3.6, T14B4.3, T23B3.1, tbg-1, tbp-1, toc-1, trcs-1, trcs-2, tsp-12, tut-2, ubc-7, ubc-9, ucp-4,
ugtp-1, usip-1, usp-14, usp-46, vamp-7, vps-29, W02D3.4, W02D7.5, wdfy-2, wdr-4, xrep-4, Y106G6H.6, Y39B6A.10, Y41E3.1, Y4C6A.3, Y50D4C.6, Y53C10A.6, Y57E12AL.1, ykt-6, ZC155.4, ZC308.4, ZC53.1, zipt-11, ZK524.4, ZK673.2

Set: regulation of dense core granule transport (GO:1904809)
